Organism: Homo sapiens
Source: miEAA, NPInter precursor

microRNAs (1):
hsa-mir-24-1

microRNA set: PCBP4
